Disease: Cancer, Alopecia, Pigment Dyscrasia, Onychodystrophy, and Keratoderma
Species: Homo sapiens
Database: Rat Genome Database disease ontology annotations
Description: CAPOK syndrome is characterized by onset of symptoms in the first year of life, with the development of progressive alopecia, hypo- and hyperpigmented macular skin lesions, palmoplantar keratoderma, and nail dystrophy. Beginning in the third decade of life, patients develop recurrent squamous cell carcinomas. Some patients may have brittle teeth resulting in tooth loss, and multinodular goiter has been observed. CAPOK can be caused by homozygous mutation in the SASH1 gene on chromosome 6q24. (OMIM)
Identifier: DOID:9008147
Synonyms: CAPOK
Parent terms: is a pigmentation disease; is a squamous cell carcinoma; is a palmoplantar keratosis; is a Malformed Nails; is a alopecia
Evidence codes: IAGP association of genotype and phenotype

Genes annotated directly (1):
- SASH1 (SAM and SH3 domain containing 1): IAGP from ClinVar; IAGP from OMIM; IAGP from ClinVar PMID:25741868; 1 more
